# IL2VL(WBbt:0004538)

Organism: Caenorhabditis elegans
Source: WormEnrichr library Anatomic Associations WormBase 2018
Set type: genes associated with an anatomical structure

Genes (20):
- srab-12 (Serpentine Receptor, class AB (class A-like))
- kpc-1 (Furin-like protease kpc-1)
- dop-6 (G-protein coupled receptors family 1 profile domain-containing protein)
- cha-1 (Choline O-acetyltransferase)
- ace-3 (Carboxylic ester hydrolase)
- osm-3 (Osmotic avoidance abnormal protein 3)
- daf-25 (Dauer abnormal formation protein 25)
- cho-1 (High-affinity choline transporter 1)
- pnc-1 (nicotinamidase)
- unc-5 (Netrin receptor unc-5)
- ncr-1 (NPC intracellular cholesterol transporter 1 homolog 1)
- daf-38 (G-protein coupled receptor daf-38)
- mapk-15 (Mitogen-activated protein kinase 15)
- ace-4 (Carboxylic ester hydrolase)
- lgc-53 (Neur_chan_memb domain-containing protein)
- unc-17 (Vesicular acetylcholine transporter unc-17)
- daf-37 (G-protein coupled receptor daf-37)
- npr-5 (G-protein coupled receptors family 1 profile domain-containing protein)
- gcy-19 (Guanylate cyclase)
- dyf-3 (Clusterin-associated protein 1 homolog)
